GO term: proton-transporting two-sector ATPase complex, proton-transporting domain
Species: Macaca mulatta
Database: Gene Ontology annotations
Description: A protein complex that forms part of a proton-transporting two-sector ATPase complex and carries out proton transport across a membrane. The proton-transporting domain (F0, V0, or A0) includes integral and peripheral membrane proteins.
Identifier: GO:0033177
Parent terms: is a membrane protein complex; part of proton-transporting two-sector ATPase complex
Child terms with annotated genes: proton-transporting V-type ATPase, V0 domain (14)
Aspect: cellular component
Evidence codes: IEA electronic annotation

Genes annotated directly: part of, IEA (9):
- LOC706691 (ATP synthase, H+ transporting, mitochondrial Fo complex, subunit C3 (subunit 9)-like)
- ATP5MC1 (ATP synthase membrane subunit c locus 1)
- LOC114677611 (V-type proton ATPase 16 kDa proteolipid subunit c pseudogene)
- ATP6V0C (ATPase H+ transporting V0 subunit c)
- LOC707476 (ATP synthase, H+ transporting, mitochondrial Fo complex, subunit C1 (subunit 9)-like)
- ATP6V0B (ATPase H+ transporting V0 subunit b)
- DPH2 (diphthamide biosynthesis 2)
- ATP5MC2 (ATP synthase membrane subunit c locus 2)
- ATP5MC3 (ATP synthase membrane subunit c locus 3)

Further genes annotated to more specific terms (10):
- ATP6V0A1 (ATPase H+ transporting V0 subunit a1)
- ATP6V0A2 (ATPase H+ transporting V0 subunit a2)
- ATP6V0A4 (ATPase H+ transporting V0 subunit a4)
- ATP6V0D1 (ATPase H+ transporting V0 subunit d1)
- ATP6V0D2 (ATPase H+ transporting V0 subunit d2)
- ATP6V0E1 (ATPase H+ transporting V0 subunit e1)
- ATP6V0E2 (ATPase H+ transporting V0 subunit e2)
- LOC114669790
- LOC712644
- TCIRG1 (T cell immune regulator 1, ATPase H+ transporting V0 subunit a3)
